Organism: Homo sapiens
Source: Harmonizome dataset HMDB Metabolites of Enzymes
Set type: metabolite
Association: protein-metabolite associations by manual literature curation
Measurement: association by literature curation

Genes (43):
GLTPD2, PIGG, CD1D, CD1C, NPC2, PIGQ, CPTP, GM2A, PIGK, CD1A, PIGS, PIGP, PIGO, PIGF, PIGX, PIGN, PIGU, PIGH, GBGT1, PIGV, PIGT, PIGY, GLTP, GPAA1, PIGL,
B3GALT4, LBP, B3GNT5, PIGM, PIGB, CD1B, PIGC, GBA2, ST3GAL5, PLEKHA8P1, PIGZ, CD1E, PIGW, B3GALT5, ST8SIA1, NEU3, PIGA, PLEKHA8

Gene set: Ganglioside GM1 (d18:1/18:1(11Z))
Link: http://www.hmdb.ca/metabolites/HMDB11891
